Organism: Homo sapiens
Source: Enrichr library Rummagene signatures
Set type: gene sets mined from supplementary tables of open-access papers
Resource: https://rummagene.com/

Labelled down (102):
- CCBE1 (collagen and calcium binding EGF domains 1)
- TP53INP1 (tumor protein p53 inducible nuclear protein 1)
- ADAM15 (ADAM metallopeptidase domain 15)
- MCAM (melanoma cell adhesion molecule)
- MMP12 (matrix metallopeptidase 12)
- IL6 (interleukin 6)
- SULF1 (sulfatase 1)
- EFNB1 (ephrin B1)
- RAC2 (Rac family small GTPase 2)
- THBS4 (thrombospondin 4)
- SRPX2 (sushi repeat containing protein X-linked 2)
- TGFB1 (transforming growth factor beta 1)
- HAS2 (hyaluronan synthase 2)
- APOD (apolipoprotein D)
- MDK (midkine)
- OSBPL8 (oxysterol binding protein like 8)
- RARRES2 (retinoic acid receptor responder 2)
- LCP1 (lymphocyte cytosolic protein 1)
- CDH2 (cadherin 2)
- TNS3 (tensin 3)
- SFRP1 (secreted frizzled related protein 1)
- ITGA11 (integrin subunit alpha 11)
- SEMA3D (semaphorin 3D)
- DAB1 (DAB adaptor protein 1)
- IL1B (interleukin 1 beta)
- PDE4B (phosphodiesterase 4B)
- WNT5A (Wnt family member 5A)
- RIGI (RNA sensor RIG-I)
- ZSWIM6 (zinc finger SWIM-type containing 6)
- CH25H (cholesterol 25-hydroxylase)
- SLC7A11 (solute carrier family 7 member 11)
- FOXF1 (forkhead box F1)
- IRS2 (insulin receptor substrate 2)
- MIF (macrophage migration inhibitory factor)
- ITGA4 (integrin subunit alpha 4)
- PTPRJ (protein tyrosine phosphatase receptor type J)
- IFITM1 (interferon induced transmembrane protein 1)
- HMOX1 (heme oxygenase 1)
- ID1 (inhibitor of DNA binding 1)
- F3 (coagulation factor III, tissue factor)
- LDB2 (LIM domain binding 2)
- SDC4 (syndecan 4)
- NISCH (nischarin)
- NRG1 (neuregulin 1)
- ATOH8 (atonal bHLH transcription factor 8)
- CKLF (chemokine like factor)
- RERE (arginine-glutamic acid dipeptide repeats)
- PLAT (plasminogen activator, tissue type)
- EMP2 (epithelial membrane protein 2)
- OGDH (oxoglutarate dehydrogenase)
- PLCG1 (phospholipase C gamma 1)
- FAT1 (FAT atypical cadherin 1)
- PREX1 (phosphatidylinositol-3,4,5-trisphosphate dependent Rac exchange factor 1)
- NR2F2 (nuclear receptor subfamily 2 group F member 2)
- IGFBP5 (insulin like growth factor binding protein 5)
- NEXN (nexilin F-actin binding protein)
- SFRP2 (secreted frizzled related protein 2)
- LRP5 (LDL receptor related protein 5)
- SEMA3A (semaphorin 3A)
- LAMA2 (laminin subunit alpha 2)
- PTPRM (protein tyrosine phosphatase receptor type M)
- SEMA5A (semaphorin 5A)
- EPHA2 (EPH receptor A2)
- CYGB (cytoglobin)
- CD47 (CD47 molecule)
- MYLK (myosin light chain kinase)
- IFITM3 (interferon induced transmembrane protein 3)
- ICAM1 (intercellular adhesion molecule 1)
- LDB1 (LIM domain binding 1)
- SIX1 (SIX homeobox 1)
- ARID2 (AT-rich interaction domain 2)
- FAP (fibroblast activation protein alpha)
- ACE (angiotensin I converting enzyme)
- SEMA3B (semaphorin 3B)
- MEOX2 (mesenchyme homeobox 2)
- BCAS3 (BCAS3 microtubule associated cell migration factor)
- ACVRL1 (activin A receptor like type 1)
- TNFAIP6 (TNF alpha induced protein 6)
- SIX4 (SIX homeobox 4)
- PHLDB2 (pleckstrin homology like domain family B member 2)
- SEMA4B (semaphorin 4B)
- ZC3H12A (zinc finger CCCH-type containing 12A)
- HSD3B7 (hydroxy-delta-5-steroid dehydrogenase, 3 beta- and steroid delta-isomerase 7)
- PTPRK (protein tyrosine phosphatase receptor type K)
- MDM2 (MDM2 proto-oncogene)
- TSPO (translocator protein)
- HSPB1 (heat shock protein family B (small) member 1)
- APOE (apolipoprotein E)
- CCL2 (C-C motif chemokine ligand 2)
- PTN (pleiotrophin)
- CITED2 (Cbp/p300 interacting transactivator with ED-rich tail 2)
- DDR1 (discoidin domain receptor tyrosine kinase 1)
- FLT1 (fms related receptor tyrosine kinase 1)
- SEMA3F (semaphorin 3F)
- PAK1 (p21 (RAC1) activated kinase 1)
- PTGS2 (prostaglandin-endoperoxide synthase 2)
- TYRO3 (TYRO3 protein tyrosine kinase)
- ITGA1 (integrin subunit alpha 1)
- MIA3 (MIA SH3 domain ER export factor 3)
- BDKRB1 (bradykinin receptor B1)
- AJUBA (ajuba LIM protein)
- ANGPT1 (angiopoietin 1)

Gene list: PMC5731705-pone.0189664.s004.xlsx-DN Vs Null-GO 0016477
Study: PMC5731705
